SPR
Homo sapiens, miEAA, NPInter mature

microRNAs (6):
hsa-miR-1299, hsa-miR-1253, hsa-miR-130b-3p, hsa-miR-3183, hsa-miR-3182, hsa-miR-4327
